Organism: Mus musculus
Source: miEAA, GO Annotations indirect mature

microRNAs (14):
- mmu-miR-124-3p
- mmu-miR-17-5p
- mmu-miR-199a-5p
- mmu-miR-19b-3p
- mmu-miR-203-3p
- mmu-miR-24-3p
- mmu-miR-297a-5p
- mmu-miR-301b-3p
- mmu-miR-340-5p
- mmu-miR-343
- mmu-miR-344d-3p
- mmu-miR-344e-3p
- mmu-miR-3473c
- mmu-miR-410-3p

microRNA set: regulation of cell communication by electrical coupling involved in cardiac conduction (GO:1901844)
